Organism: Xenopus laevis
Source: Gene Ontology annotations
Aspect: biological process
Evidence codes: EXP inferred from experiment; IDA direct assay; IEA electronic annotation; IMP mutant phenotype; ISS sequence or structural similarity

Genes annotated directly (8):
- foxc1.L (forkhead box C1 L homeolog): acts upstream of or within, ISS
- mcidas.L (multiciliate differentiation and DNA synthesis associated cell cycle protein L homeolog): acts upstream of or within positive effect, EXP (has input myb.L) PMID:24048590; EXP (has input foxj1.L) PMID:24048590
- rara.S (retinoic acid receptor alpha S homeolog): acts upstream of or within, IMP PMID:9053313
- shox2.L (SHOX homeobox 2 L homeolog): acts upstream of or within positive effect, IMP (has input bmp4.L) PMID:20858598
- six1.L (SIX homeobox 1 L homeolog): acts upstream of or within positive effect, IDA PMID:34414417
- sobp.L (sine oculis binding protein homolog L homeolog): acts upstream of or within negative effect, IDA PMID:34414417
- tbpl2.L (TATA-box binding protein like 2 L homeolog): acts upstream of or within, IDA PMID:15345743
- tbx5.L (T-box 5 L homeolog): acts upstream of or within positive effect, IMP (has input shox2.L) PMID:20858598

Genes annotated directly: acts upstream of or within, IEA (82):
- taf4.S (TATA-box binding protein associated factor 4 S homeolog)
- hoxc9.S (homeobox C9 L homeolog)
- hira.L (histone cell cycle regulator L homeolog)
- hoxc9.L (homeobox C9 L homeolog)
- cebpa.L (CCAAT enhancer binding protein alpha L homeolog)
- polr2e.L (polymerase (RNA) II (DNA directed) polypeptide E, 25kDa L homeolog)
- polr1h.L (RNA polymerase I subunit H L homeolog)
- taf4b.S (TATA-box binding protein associated factor 4b S homeolog)
- polr3c.S (polymerase (RNA) III (DNA directed) polypeptide C (62kD) S homeolog)
- polr1a.L (polymerase (RNA) I polypeptide A L homeolog)
- cbfa2t2.L (CBFA2/RUNX1 translocation partner 2 L homeolog)
- scai.S (suppressor of cancer cell invasion S homeolog)
- ccnh.L (cyclin H L homeolog)
- hoxd9.L (homeobox D9 L homeolog)
- cebpg.L (CCAAT enhancer binding protein gamma L homeolog)
- polr3k.S (polymerase (RNA) III (DNA directed) polypeptide K, 12.3 kDa S homeolog)
- polr1e.L (polymerase (RNA) I polypeptide E L homeolog)
- tceanc2.S
- polr2f.S (polymerase (RNA) II subunit F S homeolog)
- cebpg.S (CCAAT enhancer binding protein gamma S homeolog)
- polr2i.L (polymerase (RNA) II subunit I L homeolog)
- cbfa2t3.S (CBFA2/RUNX1 translocation partner 3 S homeolog)
- phf3.L (PHD finger protein 3 L homeolog)
- dido1.L (death inducer-obliterator 1 L homeolog)
- hoxa9.L (homeobox A9 L homeolog)
- ino80.L (INO80 complex ATPase subunit L homeolog)
- gtf2h1.S
- polr2c.S (polymerase (RNA) II (DNA directed) polypeptide C, 33kDa S homeolog)
- polr2a.S (RNA polymerase II subunit A S homeolog)
- cebpe.L (CCAAT enhancer binding protein epsilon L homeolog)
- cbfa2t2.S (CBFA2/RUNX1 translocation partner 2 S homeolog)
- hoxb9.S (homeobox B9 S homeolog)
- hoxd9.S (homeobox D9 S homeolog)
- polr2h.S (polymerase (RNA) II subunit H S homeolog)
- gpbp1l1.L (GC-rich promoter binding protein 1-like 1 L homeolog)
- polr2k.S (polymerase (RNA) II subunit K S homeolog)
- tceanc.L
- tcea1.S
- polr1f.L (RNA polymerase I subunit F L homeolog)
- nfil3.S (nuclear factor, interleukin 3 regulated S homeolog)
- cebpb.L (CCAAT enhancer binding protein beta L homeolog)
- polrmt.L (polymerase (RNA) mitochondrial (DNA directed) L homeolog)
- polr2a.L (RNA polymerase II subunit A L homeolog)
- polr2f.L (polymerase (RNA) II subunit F L homeolog)
- polr3e.L (polymerase (RNA) III (DNA directed) polypeptide E (80kD) L homeolog)
- cebpe.S (CCAAT enhancer binding protein epsilon S homeolog)
- tcea1.L
- polr3h.L (polymerase (RNA) III (DNA directed) polypeptide H (22.9kD) L homeolog)
- gpbp1.L (GC-rich promoter binding protein 1 L homeolog)
- tcea3.S
- cebpd.L (CCAAT enhancer binding protein delta L homeolog)
- taf4.L (TATA-box binding protein associated factor 4 L homeolog)
- cebpa.S (CCAAT enhancer binding protein alpha S homeolog)
- cbfa2t3.L (CBFA2/RUNX1 translocation partner 3 L homeolog)
- runx1t1.L (RUNX1 translocation partner 1 L homeolog)
- polr2i.S (polymerase (RNA) II subunit I S homeolog)
- polr3a.L (polymerase (RNA) III (DNA directed) polypeptide A, 155kDa L homeolog)
- polr1b.L (polymerase (RNA) I polypeptide B L homeolog)
- lin9.S (lin-9 DREAM MuvB core complex component S homeolog)
- gtf2h1.L
- hira.S (histone cell cycle regulator S homeolog)
- gpbp1l1.S (GC-rich promoter binding protein 1-like 1 S homeolog)
- runx1t1.S (RUNX1 translocation partner 1 S homeolog)
- cebpd.S (CCAAT enhancer binding protein delta S homeolog)
- polr2l.S (RNA polymerase II, I and III subunit L gene 1 S homeolog)
- phf3.S (PHD finger protein 3 S homeolog)
- polr2j.L (polymerase (RNA) II (DNA directed) polypeptide J, 13.3kDa L homeolog)
- polr1d.2.L (RNA polymerase I and III subunit D, gene 2 L homeolog)
- gtf2h2.S
- cebpb.S (CCAAT enhancer binding protein beta S homeolog)
- polr2b.S (polymerase (RNA) II (DNA directed) polypeptide B, 140kDa S homeolog)
- polr2h.L (polymerase (RNA) II subunit H L homeolog)
- nfil3.L (nuclear factor, interleukin 3 regulated L homeolog)
- lin9.L (lin-9 DREAM MuvB core complex component L homeolog)
- tcea2.S
- polr2e.S (polymerase (RNA) II (DNA directed) polypeptide E, 25kDa S homeolog)
- polr1c.L (RNA polymerase I and III subunit C L homeolog)
- polr2g.S (polymerase (RNA) II (DNA directed) polypeptide G S homeolog)
- polr3b.S (polymerase (RNA) III (DNA directed) polypeptide B S homeolog)
- hoxa9.S (homeobox A9 S homeolog)
- scai.L (suppressor of cancer cell invasion L homeolog)
- polr2l.L (RNA polymerase II, I and III subunit L gene 1 L homeolog)

Further genes annotated to more specific terms (116):
- brf1.L
- brf2.L
- brf2.S
- cdc73.L (cell division cycle 73 L homeolog)
- cdc73.S (cell division cycle 73 S homeolog)
- cdk7.L (cyclin-dependent kinase 7 L homeolog)
- crcp.S (CGRP receptor component S homeolog)
- ctr9.S (CTR9 homolog, Paf1/RNA polymerase II complex component S homeolog)
- ddx21.L (DEAD-box helicase 21 L homeolog)
- ddx21.S (DEAD-box helicase 21 S homeolog)
- eaf1.L (ELL associated factor 1 L homeolog)
- eaf1.S (ELL associated factor 1 S homeolog)
- eaf2.L (ELL associated factor 2 L homeolog)
- eaf2.S (ELL associated factor 2 S homeolog)
- ell.L (elongation factor RNA polymerase II L homeolog)
- ell.S (elongation factor RNA polymerase II S homeolog)
- ell2.L (elongation factor, RNA polymerase II 2 L homeolog)
- ell2.S (elongation factor, RNA polymerase II 2 S homeolog)
- ell3.L (elongation factor RNA polymerase II-like 3 L homeolog)
- ell3.S (elongation factor RNA polymerase II-like 3 S homeolog)
- eloa.L (elongin A L homeolog)
- eloa.S (elongin A S homeolog)
- elob.L (elongin B L homeolog)
- eny2.L (enhancer of yellow 2 homolog L homeolog)
- eny2.S (enhancer of yellow 2 homolog S homeolog)
- ercc3.L (excision repair cross-complementation group 3 L homeolog)
- gtf2a1.L
- gtf2a1.S
- gtf2a1l.L
- gtf2a2.L
- gtf2a2.S
- gtf2b.L
- gtf2b.S
- gtf2e1.2.L
- gtf2e1.L
- gtf2e2.L
- gtf2f1.L
- gtf2f2.L
- gtf2f2.S
- gtf2h4.S
- gtf2h5.L
- gtf2i.S
- gtf2ird1.L (GTF2I repeat domain containing 1 L homeolog)
- gtf2ird1.S (GTF2I repeat domain containing 1 S homeolog)
- gtf3c3.S
- gtf3c4.L
- gtf3c5.S
- gtf3c6.L
- ints12.L (integrator complex subunit 12 L homeolog)
- ints12.S (integrator complex subunit 12 S homeolog)
- ints13.S (integrator complex subunit 13 S homeolog)
- ints4.L (integrator complex subunit 4 L homeolog)
- ints6.L (integrator complex subunit 6 L homeolog)
- ints6.S (integrator complex subunit 6 S homeolog)
- ints6l.L (integrator complex subunit 6 like L homeolog)
- ints8.S (integrator complex subunit 8 S homeolog)
- ints9.S (integrator complex subunit 9 S homeolog)
- kat7.L (lysine acetyltransferase 7 L homeolog)
- leo1.L (LEO1 homolog, Paf1/RNA polymerase II complex component L homeolog)
- leo1.S (LEO1 homolog, Paf1/RNA polymerase II complex component S homeolog)
- lhx1.L (LIM homeobox 1 L homeolog)
- med16.L (mediator complex subunit 16 L homeolog)
- med16.S (mediator complex subunit 16 S homeolog)
- paf1.L (PAF1 homolog, Paf1/RNA polymerase II complex component L homeolog)
- pcf11.S (PCF11, cleavage and polyadenylation factor subunit S homeolog)
- polr2d.L (polymerase (RNA) II (DNA directed) polypeptide D L homeolog)
- polr3d.L (polymerase (RNA) III (DNA directed) polypeptide D, 44kDa L homeolog)
- polr3f.L (polymerase (RNA) III (DNA directed) polypeptide F, 39 kDa L homeolog)
- polr3g.L (polymerase (RNA) III (DNA directed) polypeptide G (32kD) L homeolog)
- polr3gl.L (polymerase (RNA) III (DNA directed) polypeptide G (32kD)-like L homeolog)
- ppp1r10.S (protein phosphatase 1 regulatory subunit 10 S homeolog)
- prdm4.L (PR domain 4 L homeolog)
- prdm4.S (PR domain 4 S homeolog)
- rbmx.S (RNA binding motif protein X-linked S homeolog)
- rpap1.L (RNA polymerase II associated protein 1 L homeolog)
- rpap1.S (RNA polymerase II associated protein 1 S homeolog)
- rprd1b.L (regulation of nuclear pre-mRNA domain containing 1B L homeolog)
- rprd1b.S (regulation of nuclear pre-mRNA domain containing 1B S homeolog)
- rrn3.L
- skic8.L (SKI8 subunit of superkiller complex L homeolog)
- snapc2.L (small nuclear RNA activating complex polypeptide 2 L homeolog)
- snapc5.L (small nuclear RNA activating complex polypeptide 5 L homeolog)
- snapc5.S (small nuclear RNA activating complex polypeptide 5 S homeolog)
- supt3h.L (SPT3 homolog, SAGA and STAGA complex component L homeolog)
- supt4h1.L (SPT4 homolog, DSIF elongation factor subunit L homeolog)
- supt5h.S (SPT5 homolog, DSIF elongation factor subunit S homeolog)
- supt6h.L (SPT6 homolog, histone chaperone L homeolog)
- taf1.L (TATA-box binding protein associated factor 1 L homeolog)
- taf10.L (TATA-box binding protein associated factor 10 L homeolog)
- taf11.S (TATA-box binding protein associated factor 11 S homeolog)
- taf12.L (TATA-box binding protein associated factor 12 L homeolog)
- taf12.S (TATA-box binding protein associated factor 12 S homeolog)
- taf13.S (TATA-box binding protein associated factor 13 S homeolog)
- taf1a.L (TATA-box binding protein associated factor, RNA polymerase I, A L homeolog)
- taf1b.L (TATA-box binding protein associated factor, RNA polymerase I, B L homeolog)
- taf2.L (TATA-box binding protein associated factor 2 L homeolog)
- taf2.S (TATA-box binding protein associated factor 2 S homeolog)
- taf3.S (TATA-box binding protein associated factor 3 S homeolog)
- taf6.L (TATA-box binding protein associated factor 6 L homeolog)
- taf6l.S (TATA-box binding protein associated factor 6 like S homeolog)
- taf7L.L (TATA-box binding protein associated factor 7 like L homeolog)
- taf9b.L (TATA-box binding protein associated factor 9b L homeolog)
- taf9b.S (TATA-box binding protein associated factor 9b S homeolog)
- tbp.L (TATA-box binding protein L homeolog)
- tbp.S (TATA-box binding protein S homeolog)
- tbpl1.L (TATA-box binding protein like 1 L homeolog)
- tefm.L
- tet3.L (tet methylcytosine dioxygenase 3 L homeolog)
- tet3.S (tet methylcytosine dioxygenase 3 S homeolog)
- tox4.L (TOX high mobility group box family member 4 L homeolog)
- tox4.S (TOX high mobility group box family member 4 S homeolog)
- ttf2.S
- vps72.L (vacuolar protein sorting 72 homolog L homeolog)
- wdr82.L (WD repeat domain 82 L homeolog)
- wdr82.S (WD repeat domain 82 S homeolog)
- znf143.S (zinc finger protein 143 S homeolog)

GO term: DNA-templated transcription
The synthesis of an RNA transcript from a DNA template.
Identifier: GO:0006351
Synonyms: DNA-dependent transcription; transcription, DNA-dependent; transcription, DNA-templated
Parent terms: is a RNA biosynthetic process; part of gene expression
Child terms with annotated genes: promoter clearance during DNA-templated transcription (7); DNA-templated transcription initiation (62); DNA-templated transcription termination (2); DNA-templated transcription elongation (31); transcription by RNA polymerase I (3); transcription by RNA polymerase II (102); transcription by RNA polymerase III (15); mitochondrial transcription (1); mRNA transcription (1); snRNA transcription (2); tRNA transcription (1)
